regulation of protein localization to membrane
Homo sapiens, Harmonizome dataset GO Biological Process Annotations 2025

Link: http://amigo.geneontology.org/amigo/term/GO:1905475
Set type: biological process
Association: gene-biological process associations from curated gene annotations
Measurement: association by literature curation

Genes (36):
APPL1 AREG CAMK2A CAMK2B CAMK2D CAMK2G CDK5 CLN3 CRIPT DSG3 FYN GBP1 GPC1 GPC2 GPC3 GPC5 GSN INS LDLRAP1 MMP14 NECAB2 PDZK1 PIK3CA PKP1 POTEF
PRKN SIRT6 SLC5A3 SPTBN1 STX7 STX8 VAMP8 VPS4A VTI1B ZDHHC2 ZDHHC7
